Organism: Aspergillus nidulans FGSC A4
Source: Gene Ontology annotations
Aspect: biological process
Evidence codes: IEA electronic annotation

Genes annotated directly: involved in, IEA (5):
ANIA_10704, stcK, stcS, ANIA_09210, stcV

Further genes annotated to more specific terms (49):
ace1, aflR, ANIA_00082, ANIA_01202, ANIA_03522, ANIA_05324, ANIA_07072, ANIA_07265, ANIA_08376, ANIA_08625, ANIA_08645, ANIA_10811, brlA, fadA, fhpA, flbA, fluG, gpgA, lreA, mcsA, mdpE, mdpG, mpkB, napA, orsA,
P9WEP8, ppoA, rcoA, rsmA, sfaD, stcA, stcB, stcC, stcE, stcF, stcI, stcJ, stcL, stcN, stcO, stcQ, stcT, stcU, stcW, sumO, swtcG, tdiB, tdiE, velB

GO term: toxin biosynthetic process
The chemical reactions and pathways resulting in the formation of toxin, a poisonous compound (typically a protein) that is produced by cells or organisms and that can cause disease when introduced into the body or tissues of an organism.
Identifier: GO:0009403
Synonyms: toxin anabolism; toxin biosynthesis; toxin formation; toxin synthesis
Parent terms: is a toxin metabolic process; is a secondary metabolite biosynthetic process
Child terms with annotated genes: mycotoxin biosynthetic process (7); sterigmatocystin biosynthetic process (46)
